# mmu-miR-10a-3p

Organism: Mus musculus
Source: RegNetwork

Targets (10):
- Casz1 (castor zinc finger 1)
- Dcaf10 (DDB1 and CUL4 associated factor 10)
- Drd1 (dopamine receptor D1)
- Dtx4 (deltex 4, E3 ubiquitin ligase)
- Hoxc4 (homeobox C4)
- Lifr (LIF receptor alpha)
- Mitd1 (MIT, microtubule interacting and transport, domain containing 1)
- Pcdh19 (protocadherin 19)
- Xrn2 (5'-3' exoribonuclease 2)
- Zfhx3 (zinc finger homeobox 3)
